Organism: Xenopus laevis
Source: Alliance of Genome Resources disease annotations
Evidence codes: IEA electronic annotation

Associated genes (2):
- masp1.L (MBL associated serine protease 1 L homeolog): implicated via orthology, IEA based on MASP1 (Hsa)
- masp1.S (MBL associated serine protease 1 S homeolog): implicated via orthology, IEA based on MASP1 (Hsa)

Disease: 3MC syndrome 1
A 3MC syndrome that has material basis in autosomal recessive inheritance of homozygous mutation in the mannan binding lectin serine peptidase 1 gene (MASP1) on chromosome 3q27.
Identifier: DOID:0060575
Synonyms: 3MC1; craniosynostosis with lid anomalies; MASP1-RELATED CONDITION; MASP1-RELATED DISORDERS; Michels syndrome; oculopalatoskeletal syndrome
Parent terms: is a 3MC syndrome; is a craniosynostosis; is a Eye Abnormalities
